# ZNF780B (zinc finger protein 780B)

Organism: Homo sapiens
Source: ChEA3 tissue library, other lower GI
Content: genes co-expressed with the factor in samples of this tissue

Co-expressed genes (300):
ALG10B, NHLRC2, CHML, UBA6, TASOR, ZNF736, ZNF17, ZBTB44, RBM26, SMAD4, UBE3A, ZNF441, RC3H1, SMARCAD1, PTAR1, G2E3, LTN1, TRIM33, LNPEP, ATF2, ZBTB41, RBM12B, PPIP5K2, ZBTB11, MARCHF7,
DNAJB14, RPRD1A, PIK3C2A, ZNF12, IPO11, WDR36, ZNF207, PTPN4, BRWD3, BRAF, CAPN7, CASD1, GPBP1, TENT2, SNX13, STAG2, MIB1, RNF138, ZMYM2, PAXBP1, BCLAF1, LATS1, VPS54, MBTD1, MATR3,
MTX3, SP3, CPSF6, MON2, PHC3, ZNF33A, G3BP1, ZNF354C, RBAK, ZNF107, TRIM23, ZMYM1, CLOCK, SMARCA5, YTHDC2, DZIP3, USP33, MED13, TMEM168, ZNF24, DCUN1D1, SNX14, HNRNPU, AKAP11, CHD1,
KANSL1L, XPO4, RBM27, HAUS6, TMEM106B, ZFYVE16, PIAS2, ZNF638, TOP2B, CEP85L, MAP3K2, ICE2, ZFP28, GABPA, MSL2, PTBP2, SENP6, N4BP2L2, LEMD3, PUS7L, DIS3, ZDHHC17, ZFP62, HACE1, RANBP2,
ZNF510, CCNC, TMED8, XPO1, KLHL28, PCNX4, USP37, ZNF721, AEBP2, RICTOR, SMC6, ZNF644, DMTF1, CLK4, SCAF11, RMP64, HECTD2, CBR4, SF3B1, FUBP1, DDX17, ZFX, KTN1, TOGARAM1, BRWD1,
RASA1, FBXO30, ZC3H11A, DCLRE1A, RFX3, INTS2, MANEA, TOPBP1, ZNF678, ZDHHC21, MFAP3, ZNF654, EFCAB7, ANGEL2, ZNF254, AGPS, MYSM1, HLTF, NUFIP2, POT1, SPAST, GNPDA2, CCNT1, TIA1, INTS6L,
USP45, ZBTB33, SLC25A40, NAA25, PRKD3, MKLN1, FBXO3, ZNF146, CREB1, FBXO11, ZNF181, NEDD1, GPR180, MAP3K1, GEN1, APPL1, NUP58, EPC2, TAS2R20, SOS1, CHIC1, MAP3K7, TRAPPC13, ZBTB1, CARF,
ZNF75D, TBL1XR1, IREB2, RCHY1, MRPL42, ZNF148, ITCH, MFN1, AQR, MAP4K3, SCFD1, SMAD5, ZNF780A, TAS2R14, ZNF260, RLF, E2F5, RPS6KB1, UHRF2, UBR3, ZNF655, NCBP1, KRIT1, CEP120, PLEKHA8,
ZNF84, THOC1, RGPD6, ZNF41, PDS5A, ASF1A, MED23, SP4, ZNF680, LIN54, ZNF493, FRS2, TIGD7, CACUL1, ZNF37BP, AGL, ZNF184, ZNF484, ZNF420, KLHL24, SMCHD1, PPP6R3, ATAD2B, GUF1, ELMOD2,
PTBP3, SOCS4, PDE7A, PIK3C3, C2CD5, STRN, NSD3, SPAG9, SLC25A36, HCFC2, ATF7IP, RASA2, ZNF28, CRBN, CNOT6L, TMEM33, ZNF594, SLC35A5, CNOT6, RCOR3, ACAP2, LARP4, PPM1A, RC3H2, IQCB1,
ZNF709, KLHL7, SKIC3, ZBTB37, SUV39H2, TLK1, REST, PCMTD1, MORC3, PIGN, IMPACT, CANX, TRPM7, TMEM184C, OXR1, DDHD2, PRMT3, RB1CC1, UBXN7, ADAM10, RLIM, ARL5B, GXYLT1, ZFAND4, OPA1,
ATRX, PFN1P2, ZNF117, FAM13B, ASB4, MAP4K5, LRRC40, PAN3, RB1, ZNF248, NUP54, PPP4R3B, OSBPL8, PIK3CA, SFPQ, RUFY2, RPE, CCNJ, RAB11FIP2, RNGTT, TPP2, YOD1, AFF4, SCYL2, POLI
